Organism: Homo sapiens
Source: Enrichr library DisGeNET
Set type: genes associated with a disease
Resource: https://www.disgenet.org

Genes (121):
ACVR1 ADM AKAP12 AKT1 ALDH1L1 ANGPT2 APOD AQP4 AR ARHGAP24 ATP23 ATP6V0A4 BRAF CD34 CD63 CD99 CDKN2A COL1A1 COL2A1 CTSL DACT2 DCLK3 DCX DLL3 EGFR
EPHB2 ERBB2 ERBB3 ERBB4 ESR1 ESR2 FABP7 FAM131B FGFR1 FGFR3 FLT1 FN1 GCLC GLB1 GOLPH3 GTF2I HES1 HEY1 HEY2 HGF HIF1A HIPK2 HTC2 IDH1 IDH2
IGF2BP3 IMP3 KAT2B KDR KIAA1549 KIT KRAS LATS1 LATS2 LGALS3 LGI1 LHX9 MAPK1 MATN2 MET MIB1 MIR15A MIR24-1 MKI67 MMP3 MMP9 MPRIP MTOR MYB NCAM1
NCOA3 NDRG1 NDUFS7 NF1 NOTCH1 NOTCH2 NR2E1 NTRK2 OLIG2 ONECUT2 PARP1 PBX3 PHF20 PIK3CA PIK3CB PIK3CD PIK3CG PMP22 PRDX5 PTEN PTPN11 PXMP2 RAF1 RAMP2 RAMP3
SAGE1 SGSM3 SLC17A5 SMARCB1 SOCS3 SOX10 SOX2 SRGAP3 TARDBP TIMP1 TIMP4 TNF TNR TP53 TP73 TXN TYROBP VEGFA VPS51 ZEB1 ZHX2

Gene list: Pilocytic Astrocytoma
